Organism: Caenorhabditis elegans
Source: WormEnrichr library Coexpression Predicted GO Molecular Function 2018
Set type: genes predicted for the term from their co-expression with genes already linked to it

Genes (200):
tbg-1, sel-10, ufd-3, apc-17, icp-1, alkb-8, sup-17, rtel-1, msh-6, edc-3, rgr-1, cpna-3, lem-4, vps-35, npp-14, dog-1, npp-9, rpc-1, nte-1, ama-1, gei-17, lag-1, dut-1, psme-4, mdt-17,
gld-4, cept-2, rcor-1, par-3, mct-5, cdc-25.1, usp28, rrf-3, puf-3, puf-6, patr-1, eel-1, plk-1, vab-1, pash-1, lin-41, perm-1, mes-1, xpf-1, aap-1, cmtr-1, gld-1, kin-4, rme-2, smgl-2,
srgp-1, samp-1, npp-10, athp-2, him-1, wrn-1, chs-1, cul-3, nfi-1, tim-1, zyg-9, C27D9.1, rga-4, pole-1, prp-8, C17G10.1, sftb-1, lat-1, let-363, math-33, parg-1, eif-2A, ima-2, K12D12.5, ocrl-1,
zfr-1, npp-7, tlk-1, mrp-4, imb-2, vps-15, apc-1, oma-2, zyg-11, sep-1, Y57A10A.31, gck-2, uba-2, rpb-2, R06F6.8, gld-3, glh-3, glh-2, lem-3, klp-18, natc-1, egl-45, slfl-5, tbck-1, clh-5,
cdk-2, mut-7, dna-2, tbcd-1, gla-3, wee-1.3, hpo-11, ced-7, ire-1, hmp-2, cdc-48.1, scc-3, sel-5, cyld-1, unc-71, phka-1, F23H11.2, vbh-1, pold-1, cye-1, xpo-3, tbc-2, atl-1, puf-7, rpn-1,
imb-3, egg-4, T16G12.6, wago-1, lex-1, hda-1, rskn-1, vps-16, ehbp-1, aka-1, puf-8, mre-11, orc-1, pgap-1, ptc-1, klp-19, zyg-12, kin-18, arid-1, luc-7L3, glp-1, eri-1, rpn-2, app-1, spd-2,
depd-5, hira-1, scc-1, mex-6, ego-1, pod-1, mex-1, gip-1, nmy-2, ZK524.4, msh-2, ythc-2, skn-1, tat-3, clk-2, mex-5, panl-2, cku-70, prg-1, cpb-3, rga-3, hex-3, uba-1, drp-1, cgh-1,
taf-6.2, par-4, parp-1, nprt-1, ima-1, sin-3, cua-1, xpd-1, ubr-1, zyg-8, tlf-1, pam-1, usp-5, dhhc-8, mrp-7, ced-3, polq-1, dyci-1, sinh-1, met-2, ani-1, sart-3, marc-6, spn-4, ubq-1

Gene list: DEAD/H-box RNA helicase binding (GO:0017151)
